# C/EBP complex

Organism: Macaca mulatta
Source: Gene Ontology annotations
Aspect: cellular component
Evidence codes: IEA electronic annotation

A dimeric, sequence specific DNA-binding transcription factor complex regulating the expression of genes involved in immune and inflammatory responses. Exists at least as alpha and beta homodimeric forms. Binds to regulatory regions of several acute-phase and cytokines genes and probably plays a role in the regulation of acute-phase reaction, inflammation and hemopoiesis. The consensus recognition site is 5'-T[TG]NNGNAA[TG]-3'. Transcription factor activity is inhibited by binding of CHOP forming heterodimers with alternative transcription factor activities.

Genes annotated directly (1):
- CEBPB (CCAAT enhancer binding protein beta): part of, IEA

Identifier: GO:1990647
Synonyms: C/EBP homodimer complex; C/EBP transcription factor complex
Parent terms: is a RNA polymerase II transcription regulator complex
